Organism: Pseudomonas aeruginosa PAO1
Source: Gene Ontology annotations
Aspect: biological process
Evidence codes: IBA biological aspect of ancestor; IMP mutant phenotype

Genes annotated directly (3):
- np20 (transcriptional regulator): involved in, IMP PMID:12426334; IBA
- PA1303 (signal peptidase): involved in, IMP PMID:22730125
- PA3271 (two-component sensor): involved in, IMP PMID:22168309

Further genes annotated to more specific terms (27):
- algB (two-component response regulator AlgB)
- algQ (anti-RNA polymerase sigma 70 factor)
- ampR (transcriptional regulator AmpR)
- fpvR (protein FpvR)
- fur (ferric uptake regulation protein)
- gacS (sensor/response regulator hybrid protein)
- mexT (transcriptional regulator MexT)
- mvaT (transcriptional regulator MvaT)
- ospR (transcriptional regulator)
- oxyR (transcriptional regulator)
- PA1242 (hypothetical protein)
- PA2449 (transcriptional regulator)
- PA2491 (oxidoreductase)
- PA2523 (two-component response regulator)
- PA2591 (transcriptional regulator)
- PA2667 (hypothetical protein)
- PA3133 (transcriptional regulator)
- PA4870 (hypothetical protein)
- prtN (transcriptional regulator PrtN)
- prtR (HTH-type transcriptional regulator PrtR)
- ptrB (repressor PtrB)
- ptxR (HTH-type transcriptional regulator PtxR)
- pvdS (extracytoplasmic-function sigma-70 factor)
- qscR (quorum-sensing control repressor)
- rhlR (transcriptional regulator RhlR)
- rpoS (RNA polymerase sigma factor RpoS)
- rsaL (regulatory protein RsaL)

GO term: regulation of secondary metabolite biosynthetic process
Any process that modulates the frequency, rate or extent of secondary metabolite biosynthetic process.
Identifier: GO:1900376
Synonyms: regulation of secondary metabolite biosynthesis
Parent terms: is a regulation of biosynthetic process; is a regulation of secondary metabolic process
Regulates: regulates secondary metabolite biosynthetic process
Child terms with annotated genes: regulation of melanin biosynthetic process (1); negative regulation of secondary metabolite biosynthetic process (14); positive regulation of secondary metabolite biosynthetic process (13); regulation of siderophore biosynthetic process (2)
